19286929-SuppTable2c
Homo sapiens, Harmonizome dataset GeneSigDB Published Gene Signatures

Study: PMID:19286929
Link: http://genesigdb.org/genesigdb/signaturedetail.jsp?signatureId=19286929-SuppTable2c
Set type: PubMedID
Association: gene-PubMedID associations by PubMedID of publication reporting gene signature
Measurement: association by data aggregation

Genes (13):
CAMK1D, CAMK2D, CAMK2G, CAMKK2, EGR1, HHIP, MAPK12, MAPK8, RASGEF1A, RASGRP1, RASGRP3, SMC2, SNAI2
